Organism: Homo sapiens
Source: Harmonizome dataset HPO Gene-Disease Associations
Set type: phenotype
Association: gene-phenotype associations by mapping disease genes to disease phenotypes
Measurement: association by data aggregation

Genes (8):
COL2A1, SLC35D1, CANT1, EIF2AK3, HOXA13, MATN3, PTH1R, EBP

Set: abnormal tarsal ossification
An abnormality of the formation and mineralization of any of the tarsal bones, seven bones of the foot comprising the calcaneus, talus, cuboid, navicular, and the cuneiform bones. (Human Phenotype Ontology, HP_0008369)
Link: http://compbio.charite.de/hpoweb/showterm?id=HP:0008369
